Abnormal Eye Anterior Chamber Depth (MP:0011960)
Mus musculus, Enrichr library KOMP2 Mouse Phenotypes 2022

Set type: genes associated with a phenotype
Resource: https://www.mousephenotype.org/

Genes (54):
- Nlrp2 (NLR family, pyrin domain containing 2)
- Sptlc1 (serine palmitoyltransferase, long chain base subunit 1)
- Dhx40 (DEAH-box helicase 40)
- Prdm14 (PR domain containing 14)
- Pde4dip (phosphodiesterase 4D interacting protein (myomegalin))
- Gp6 (glycoprotein 6 platelet)
- Gpr101 (G protein-coupled receptor 101)
- Tm2d2 (TM2 domain containing 2)
- Plekhg3 (pleckstrin homology and RhoGEF domain containing G3)
- Nos2 (nitric oxide synthase 2, inducible)
- Dact2 (dishevelled-binding antagonist of beta-catenin 2)
- Ecrg4 (ECRG4 augurin precursor)
- Erc1 (ELKS/RAB6-interacting/CAST family member 1)
- Trpm6 (transient receptor potential cation channel, subfamily M, member 6)
- Kank1 (KN motif and ankyrin repeat domains 1)
- Nr1d1 (nuclear receptor subfamily 1, group D, member 1)
- Vars2 (valyl-tRNA synthetase 2, mitochondrial)
- Slc35d1 (solute carrier family 35 (UDP-glucuronic acid/UDP-N-acetylgalactosamine dual transporter), member D1)
- Tatdn2 (TatD DNase domain containing 2)
- Nxn (nucleoredoxin)
- Ube3b (ubiquitin protein ligase E3B)
- Fastkd2 (FAST kinase domains 2)
- Dbn1 (drebrin 1)
- Il18rap (interleukin 18 receptor accessory protein)
- Wbp1l (WW domain binding protein 1 like)
- Arhgap24 (Rho GTPase activating protein 24)
- Cstb (cystatin B)
- Rasal3 (RAS protein activator like 3)
- Bmp4 (bone morphogenetic protein 4)
- Pex14 (peroxisomal biogenesis factor 14)
- Smarcb1 (SWI/SNF related BAF chromatin remodeling complex subunit B1)
- Rad9a (RAD9 checkpoint clamp component A)
- Cbarp (calcium channel, voltage-dependent, beta subunit associated regulatory protein)
- Abhd15 (abhydrolase domain containing 15)
- Ambra1 (autophagy/beclin 1 regulator 1)
- Tead1 (TEA domain family member 1)
- Rd3 (retinal degeneration 3)
- Pigq (phosphatidylinositol glycan anchor biosynthesis, class Q)
- Gpr108 (G protein-coupled receptor 108)
- Phf8 (PHD finger protein 8)
- Ppara (peroxisome proliferator activated receptor alpha)
- Sbk1 (SH3-binding kinase 1)
- Ccdc180 (coiled-coil domain containing 180)
- Adgrg7 (adhesion G protein-coupled receptor G7)
- Slc37a1 (solute carrier family 37 (glycerol-3-phosphate transporter), member 1)
- Hibadh (3-hydroxyisobutyrate dehydrogenase)
- Podn (podocan)
- Rpl7l1 (ribosomal protein L7-like 1)
- Fzd8 (frizzled class receptor 8)
- Vps9d1 (VPS9 domain containing 1)
- Csf2rb (colony stimulating factor 2 receptor, beta, low-affinity (granulocyte-macrophage))
- Slc44a1 (solute carrier family 44, member 1)
- Rspo1 (R-spondin 1)
- Lrrfip1 (leucine rich repeat (in FLII) interacting protein 1)
